congenital nonspherocytic hemolytic anemia 7
Caenorhabditis elegans, Alliance of Genome Resources disease annotations

An amino acid metabolic disorder and a congenital nonspherocytic hemolytic anemia that is characterized by decreased levels of cellular glutathione and gamma-glutamylcysteine and hemolytic anemia that has material basis in homozygous or compound heterozygous mutation in the GCLC gene on chromosome 6p12.1.

Identifier: DOID:0111681
Synonyms: CNSHA7; gamma-glutamylcysteine synthetase deficiency; glutamate-cysteine ligase deficiency; hemolytic anemia due to gamma-glutamylcysteine synthetase deficiency
Parent terms: is a autosomal recessive disease; is a congenital nonspherocytic hemolytic anemia; is a amino acid metabolic disorder
Evidence codes: IEA electronic annotation

Associated genes (1):
- gcs-1 (Glutamate--cysteine ligase): implicated via orthology, IEA based on GCLC (Hsa)
